transforming growth factor beta receptor signaling pathway (GO:0007179)
Danio rerio, FishEnrichr library GO Biological Process GeneRIF

Set type: genes linked to the term through PubMed papers that mention both

Genes (16):
- tgfb2 (transforming growth factor, beta 2)
- aplnra (apelin receptor a)
- smad3a (SMAD family member 3a)
- fscn1a (fascin actin-bundling protein 1a)
- ndr1 (nodal-related 1)
- bptf (bromodomain PHD finger transcription factor)
- aplnrb (apelin receptor b)
- smad3b (SMAD family member 3b)
- eng (endoglin)
- itgb8 (integrin subunit beta 8)
- gdf3 (growth differentiation factor 3)
- ndr2 (nodal-related 2)
- smad2 (SMAD family member 2)
- nrp1a (neuropilin 1a)
- 192346
- acvrl1 (activin A receptor like type 1)
